Phenotype: abnormal B cell number
Species: Mus musculus
Database: Mouse Genome Informatics, Mammalian Phenotype annotations of single-gene genotypes
Description: deviation from the normal count of cells that are formed in the bone marrow, migrate to the peripheral lymphatic system, and mature into plasma cells or memory cells; these cells are involved in humoral immunity
Identifier: MP:0002458
Synonyms: abnormal B lymphocyte number; abnormal B-cell number
Parent terms: is a abnormal lymphocyte cell number; is a abnormal B cell morphology
Child terms with annotated genes: increased B cell number (268); decreased B cell number (400); abnormal memory B cell number (10); abnormal immature B cell number (123); abnormal germinal center B cell number (50); abnormal mature B cell number (311)
Further genes annotated only to more specific terms: 494

Genes whose perturbation gives this phenotype (32):
- Siglec1 (sialic acid binding Ig-like lectin 1, sialoadhesin): Siglec1<tm1Croc>/Siglec1<tm1Croc> PMID:16449664
- Hax1 (HCLS1 associated X-1): Hax1<tm1.1Gach>/Hax1<tm1.1Gach> PMID:20865787
- Etv6 (ets variant 6): Etv6<em3Knic>/Etv6<+> PMID:37522715
- Iglc1 (immunoglobulin lambda constant 1): Iglc1<tm1Ust>/Iglc1<tm1Ust> PMID:11257137
- Igk-J (immunoglobulin kappa chain, joining region): Igk-J<tm1Cog>/Igk-J<tm1.1Cog> PMID:16682638
- Ikzf1 (IKAROS family zinc finger 1): Ikzf1<tm1(Pax5)Mbu>/Ikzf1<tm1(Pax5)Mbu> PMID:12479824
- Rag2 (recombination activating gene 2): Rag2<tm1Mao>/Rag2<tm1Mao> PMID:12531919; Rag2<tm1Fwa>/Rag2<tm1Mao> PMID:12531919
- Igh (immunoglobulin heavy chain complex): Igh<tm1Kplm>/Igh<tm3Cgn> PMID:10449518; Igh<tm1Kplm>/Igh<tm4Cgn> PMID:10449518; Igh<tm1.1Twin>/Igh<tm1.1Twin> PMID:21623346
- Spi1 (Spi-1 proto-oncogene): Spi1<tm1Ram>/Spi1<tm1Ram> PMID:8896458
- Il2rg (interleukin 2 receptor, gamma chain): Il2rg<tm1Wjl>/Y PMID:15263024
- Icos (inducible T cell co-stimulator): Icos<tm1Mak>/Icos<tm1Mak> PMID:19915142; Icos<tm1.1Wks>/Icos<tm1.1Wks> PMID:19915142
- Igh-7 (immunoglobulin heavy chain 7 (heavy chain of IgE)): Igh-7<tm1Gach>/Igh-7<tm1Gach> PMID:18925577
- Ptprc (protein tyrosine phosphatase receptor type C): Ptprc<tm1Holm>/Ptprc<tm1Holm> PMID:8666928; Ptprc<loc>/Ptprc<loc>
- Sh3bp2 (SH3-domain binding protein 2): Sh3bp2<tm1Bjro>/Sh3bp2<tm1Bjro> PMID:17218256; Sh3bp2<tm1Rtpl>/Sh3bp2<tm1Rtpl> PMID:17283041; Sh3bp2<tm1Geha>/Sh3bp2<tm1Geha> PMID:16809760
- B4galnt2 (beta-1,4-N-acetyl-galactosaminyl transferase 2): B4galnt2<tm1Jbl>/B4galnt2<tm1Jbl> PMID:23118208
- Esr1 (estrogen receptor 1 (alpha)): Esr1<tm1Ksk>/Esr1<tm1Ksk> PMID:12603601
- Dlk1 (delta like non-canonical Notch ligand 1): Dlk1<tm1Srba>/Dlk1<tm1Srba> PMID:18513163
- Mtss1 (MTSS I-BAR domain containing 1): Mtss1<Gt(CSC156)Byg>/Mtss1<Gt(CSC156)Byg> PMID:22081072
- Zfp318 (zinc finger protein 318): Zfp318<m1Anu>/Zfp318<m1Anu>
- Cd79a (CD79A antigen (immunoglobulin-associated alpha)): Cd79a<tm6Cgn>/Cd79a<tm6Cgn> PMID:16860757
- Nfatc2 (nuclear factor of activated T cells, cytoplasmic, calcineurin dependent 2): Nfatc2<tm1Srf>/Nfatc2<tm1Srf> PMID:9710223
- Tcf3 (transcription factor 3): Tcf3<tm1Wein>/Tcf3<tm1Wein> PMID:8001124; Tcf3<tm1Wein>/Tcf3<+> PMID:15078898
- Polm (polymerase (DNA directed), mu): Polm<tm1Abnd>/Polm<tm1Abnd> PMID:15789338
- Arhgef6 (Rac/Cdc42 guanine nucleotide exchange factor 6): Arhgef6<tm1Kdf>/Arhgef6<tm1Kdf> PMID:18378701
- Ms4a1 (membrane-spanning 4-domains, subfamily A, member 1): Ms4a1<tm1Tft>/Ms4a1<tm1Tft> PMID:14688067
- Ptpn2 (protein tyrosine phosphatase, non-receptor type 2): Ptpn2<tm1Mtr>/Ptpn2<tm1Mtr> PMID:9271584
- Ptpn22 (protein tyrosine phosphatase, non-receptor type 22 (lymphoid)): Ptpn22<tm1.1Draw>/Ptpn22<+> PMID:23619366
- Vav1 (vav guanine nucleotide exchange factor 1): Vav1<tm2Bbd>/Vav1<tm2Bbd> PMID:10384109
- Lat (linker for activation of T cells): Lat<tm9Mal>/Lat<tm9Mal> PMID:23793062
- Igkc (immunoglobulin kappa constant): Igkc<tm1Bgmn>/Igkc<tm1Bgmn> PMID:12538695
- Nedd9 (neural precursor cell expressed, developmentally down-regulated gene 9): Nedd9<tm1Miku>/Nedd9<tm1Miku> PMID:16148091
- Esr2 (estrogen receptor 2 (beta)): Esr2<tm1Unc>/Esr2<tm1Unc> PMID:12603601
